increased cell population growth on ammonium nitrogen source
Schizosaccharomyces pombe, PomBase single-locus phenotype annotations

A vegetative cell population phenotype in which cell growth is increased relative to normal in a medium containing ammonium as the nitrogen source.

Identifier: FYPO:0009051
Synonyms: increased vegetative cell growth on ammonium nitrogen source
Parent terms: is a increased vegetative cell population growth

Genes whose perturbation gives this phenotype (30):
- prl46 (Schizosaccharomyces specific protein): prl46+ (wild_type, Overexpression, cell growth assay) PMID:34984977
- SPOM_SPNCRNA.30 (ncRNA): SPNCRNA.30+ (wild_type, Overexpression, cell growth assay) PMID:34984977
- SPOM_SPNCRNA.389 (ncRNA): SPNCRNA.389+ (wild_type, Overexpression, cell growth assay) PMID:34984977
- SPOM_SPNCRNA.974 (ncRNA): SPNCRNA.974+ (wild_type, Overexpression, cell growth assay) PMID:34984977
- SPOM_SPNCRNA.394 (ncRNA): SPNCRNA.394+ (wild_type, Overexpression, cell growth assay) PMID:34984977
- SPOM_SPNCRNA.965 (ncRNA): SPNCRNA.965+ (wild_type, Overexpression, cell growth assay) PMID:34984977
- SPOM_SPNCRNA.628 (ncRNA): SPNCRNA.628(732-1573) (partial_nucleotide_deletion, Overexpression, cell growth assay) PMID:34984977
- SPOM_SPNCRNA.650 (ncRNA): SPNCRNA.650+ (wild_type, Overexpression, cell growth assay) PMID:34984977
- omt3 (ncRNA): omt3+ (wild_type, Overexpression, cell growth assay) PMID:34984977
- SPOM_SPNCRNA.401 (ncRNA): SPNCRNA.401+ (wild_type, Overexpression, cell growth assay) PMID:34984977
- prl37 (ncRNA): prl37+ (wild_type, Overexpression, cell growth assay) PMID:34984977
- SPOM_SPNCRNA.1501 (ncRNA): SPNCRNA.1501(1098-2471) (partial_nucleotide_deletion, Overexpression, cell growth assay) PMID:34984977
- SPOM_SPNCRNA.421 (ncRNA): SPNCRNA.421+ (wild_type, Overexpression, cell growth assay) PMID:34984977
- SPOM_SPNCRNA.1165 (ncRNA): SPNCRNA.1165+ (wild_type, Overexpression, cell growth assay) PMID:34984977
- SPOM_SPNCRNA.720 (ncRNA): SPNCRNA.720+ (wild_type, Overexpression, cell growth assay) PMID:34984977
- SPOM_SPNCRNA.1064 (ncRNA): SPNCRNA.1064+ (wild_type, Overexpression, cell growth assay) PMID:34984977
- SPOM_SPNCRNA.941 (ncRNA): SPNCRNA.941(145-922) (partial_nucleotide_deletion, Overexpression, cell growth assay) PMID:34984977
- SPOM_SPNCRNA.934 (ncRNA): SPNCRNA.934+ (wild_type, Overexpression, cell growth assay) PMID:34984977
- SPOM_SPNCRNA.175 (ncRNA): SPNCRNA.175+ (wild_type, Overexpression, cell growth assay) PMID:34984977
- SPOM_SPNCRNA.781 (ncRNA): SPNCRNA.781+ (wild_type, Overexpression, cell growth assay) PMID:34984977
- SPOM_SPNCRNA.137 (ncRNA): SPNCRNA.137+ (wild_type, Overexpression, cell growth assay) PMID:34984977
- SPOM_SPNCRNA.382 (ncRNA): SPNCRNA.382+ (wild_type, Overexpression, cell growth assay) PMID:34984977
- SPOM_SPNCRNA.388 (ncRNA): SPNCRNA.388(75-1575) (partial_nucleotide_deletion, Overexpression, cell growth assay) PMID:34984977
- SPOM_SPNCRNA.1348 (ncRNA): SPNCRNA.1348+ (wild_type, Overexpression, cell growth assay) PMID:34984977
- SPOM_SPNCRNA.784 (ncRNA): SPNCRNA.784+ (wild_type, Overexpression, cell growth assay) PMID:34984977
- prl26 (ncRNA): prl26+ (wild_type, Overexpression, cell growth assay) PMID:34984977
- SPOM_SPNCRNA.942 (ncRNA): SPNCRNA.942+ (wild_type, Overexpression, cell growth assay) PMID:34984977
- SPOM_SPNCRNA.256 (ncRNA): SPNCRNA.256+ (wild_type, Overexpression, cell growth assay) PMID:34984977
- SPOM_SPNCRNA.819 (ncRNA): SPNCRNA.819+ (wild_type, Overexpression, cell growth assay) PMID:34984977
- SPOM_SPNCRNA.452 (ncRNA): SPNCRNA.452+ (wild_type, Overexpression, cell growth assay) PMID:34984977
